Organism: Saccharomyces cerevisiae
Source: YeastEnrichr library GO Molecular Function 2018
Set type: genes annotated to a Gene Ontology molecular function

Genes (38):
YJL225C ECM16 MCM5 MCM2 MCM6 DHR2 IRC20 YRF1-8 DBP5 YPR204W YRF1-3 YLL067C DBP1 PIF1 SKI2 YRF1-1 HFM1 YRF1-5 MPH1 ECM32 SRS2 YIL177C YBL113C RRM3 SLH1
MCM4 YRF1-6 YHL050C CHL1 MCM3 YRF1-4 MCM7 YRF1-2 YRF1-7 YML133C STH1 YLL066C YEL077C

Set: helicase activity (GO:0004386)
